# Submucous Cleft Of Hard Palate

Organism: Homo sapiens
Source: Harmonizome dataset DisGeNET Gene-Disease Associations
Set type: disease
Association: gene-disease associations curated from genetic association studies
Measurement: genetic association by data aggregation from genome-wide association and other genetic association studies

Genes (54):
TCTN3, COL4A1, TP63, POMGNT2, KRAS, KIF7, ZEB2, PSAT1, SRCAP, LARGE1, SIX3, NSUN2, POMK, PTDSS1, CDC6, AHDC1, B3GNT1, GRHL3, MAP2K1, MAP2K2, FOXP2, POMT2, POMGNT1, HYLS1, ORC1,
RXYLT1, PHGDH, BCOR, SMAD4, BRAF, HAAO, POMT1, PIEZO2, ZMPSTE24, B3GALNT2, DHCR24, UBB, CDH11, KAT6B, CDC45, LIG4, CDT1, ORC6, HYAL1, CRPPA, AMER1, FKTN, FKRP, SMCHD1, ORC4,
DAG1, LMNA, HYAL2, GMNN

Link: https://www.disgenet.org/browser/0/1/0/C0432103
